Organism: Canis lupus familiaris
Source: Gene Ontology annotations
Aspect: biological process
Evidence codes: IBA biological aspect of ancestor; IEA electronic annotation

Genes annotated directly (4):
- ATP6AP2 (ATPase H+ transporting accessory protein 2): involved in, IBA; IEA
- CRBN (cereblon): involved in, IBA
- TMEM132A (transmembrane protein 132A): involved in, IBA
- DEPDC1B (DEP domain containing 1B): involved in, IBA; IEA

Genes annotated directly: involved in, IEA (19):
- ATP6V0C (ATPase H+ transporting V0 subunit c)
- CCN4 (cellular communication network factor 4)
- DACT1 (dishevelled binding antagonist of beta catenin 1)
- DISC1 (DISC1 scaffold protein)
- DIXDC1 (DIX domain containing 1)
- HHEX (hematopoietically expressed homeobox)
- LGR6 (leucine rich repeat containing G protein-coupled receptor 6)
- RSPO2 (R-spondin 2)
- RSPO4 (R-spondin 4)
- SALL1 (spalt like transcription factor 1)
- SFRP1 (secreted frizzled related protein 1)
- SPIN1 (spindlin 1)
- SULF1 (sulfatase 1)
- SULF2 (sulfatase 2)
- TERT (telomerase reverse transcriptase)
- TLR2 (toll like receptor 2)
- TNFAIP3 (TNF alpha induced protein 3)
- ZEB2 (zinc finger E-box binding homeobox 2)
- ZRANB1 (zinc finger RANBP2-type containing 1)

Further genes annotated to more specific terms (54):
CCAR2, DKK2, WNK1, PTK7, TMEM198, PLEKHA4, LGR5, SCEL, NRARP, ADGRA2, WDR20, XIAP, FRAT1, PPM1N, UBE2B, LGR4, TNKS2, RECK, TNKS, GPC3, TGFB1, RSPO1, TBL1XR1, GID8, TMEM198B,
EGF, BAMBI, CAPRIN2, USP8, ADNP, VCP, ZBED3, LRRK2, WNT3A, SOX4, ILK, USP34, WNT5A, JRK, DAAM2, PIN1, DAPK3, SFRP2, FAM53B, UBR5, CSNK1G2, EGFR, FZD9, COL1A1, RUVBL1,
GPC5, RSPO3, LYPD6, USP47

GO term: positive regulation of Wnt signaling pathway
Any process that activates or increases the frequency, rate or extent of Wnt signal transduction.
Identifier: GO:0030177
Synonyms: positive regulation of frizzled signaling pathway; positive regulation of frizzled signalling pathway; positive regulation of Wnt receptor signaling pathway; positive regulation of Wnt receptor signalling pathway; positive regulation of Wnt-activated signaling pathway; up regulation of frizzled signaling pathway
Parent terms: is a positive regulation of signal transduction; is a regulation of Wnt signaling pathway
Regulates: positively regulates Wnt signaling pathway
Child terms with annotated genes: positive regulation of canonical Wnt signaling pathway (59); positive regulation of non-canonical Wnt signaling pathway (4)
